type 1 fibroblast growth factor receptor binding
Macaca mulatta, Gene Ontology annotations

Binding to a type 1 fibroblast growth factor receptor (FGFR1).

Identifier: GO:0005105
Parent terms: is a fibroblast growth factor receptor binding
Aspect: molecular function
Evidence codes: IBA biological aspect of ancestor; IEA electronic annotation

Genes annotated directly (3):
- FGF18 (fibroblast growth factor 18): enables, IBA; IEA
- FGF23 (fibroblast growth factor 23): enables, IBA; IEA
- FGF8 (fibroblast growth factor 8): enables, IBA
